GOBP_PHOSPHOLIPID_TRANSPORT
Mus musculus, MSigDB 2026.2.Mm, GO biological process

phospholipid transport

Exact source: GO:0015914

Members (119):
Plekha8, Gltpd2, Atp9b, Atg9b, Atp11b, Atp10a, Atp8b4, Syt1, Apoa4, Apoe, Pitpnm2, Osbpl2, Abcg1, Vdac2, Osbp, Plscr1l1, Trpc5, Atp11c, Plscr1, Vmp1, Xkr9, Rpl36, Plscr5, Osbpl9, Xkr6,
Ldlr, Slc66a2, Atg9a, Etnppl, Plscr4, Xkr4, Prelid3a, Pltp, Prap1, Scarb1, Tmem63b, Ano6, Abca3, Triap1, Atp11a, Mttp, Abcb4, Apoc2, Gltp, Abcg8, Vapb, Osbpl10, Abca7, Ano3, Ano5,
P2rx7, Prelid1, Prelid3b, Abcb1a, Clptm1l, Pitpnm3, Tnfaip8l3, Pitpnm1, Abca1, Stard7, Pitpnc1, Osbpl8, Atp8b1, Cptp, Atp10b, Apoc1, Pla2g10, Atp8b5, Tmem30b, Pitpnb, Atp8a1, Apoc3, Tmem41b, Spns1, Slc4a1,
Bltp1, Plscr3, Scp2, Pitpna, Atp8b2, Ano9, Apoa2, Apoa1, Dbi, Atp8a2, Serinc5, Abca12, Abca4, Prelid2, Osbpl11, Osbpl6, Atp9a, Serinc2, Vps13c, Esyt1, Mfsd2a, Kcnn4, Xrcc4, Apoa5, Fasl,
Pctp, Nme4, Ano4, Serinc3, Abcb1b, Xkr8, Abcc1, Stxbp1, Osbpl5, Xkr7, Vat1, Vps13a, Tmem30c, Atp8b3, Scarb2, Tmem30a, Vapa, Plscr2, Ano7
